regulation of clathrin coat assembly
Canis lupus familiaris, Gene Ontology annotations

Any process that modulates the frequency, rate or extent of clathrin coat assembly.

Identifier: GO:1905443
Synonyms: regulation of clathrin cage assembly
Parent terms: is a regulation of protein-containing complex assembly
Regulates: regulates clathrin coat assembly
Child terms with annotated genes: positive regulation of clathrin coat assembly (1)
Aspect: biological process
Evidence codes: IEA electronic annotation

Genes annotated directly (1):
- GAK (cyclin G associated kinase): involved in, IEA

Further genes annotated to more specific terms (1):
- HIP1R (huntingtin interacting protein 1 related)
